Organism: Xenopus laevis
Source: Alliance of Genome Resources disease annotations
Evidence codes: IEA electronic annotation

Associated genes (1):
- ift172.L (intraflagellar transport 172 L homeolog): implicated via orthology, IEA based on IFT172 (Hsa)

Disease: short-rib thoracic dysplasia 10 with or without polydactyly
An asphyxiating thoracic dystrophy that has material basis in homozygous or compound heterozygous mutation in the IFT172 gene on chromosome 2p23.
Identifier: DOID:0110091
Synonyms: SRTD10
Parent terms: is a asphyxiating thoracic dystrophy; is a autosomal recessive disease
